TRIM65 (Homo sapiens): relations recorded in curated interaction databases

TRIM65 interacts with ALDH3B1 (BioGRID) [PMID 26186194]; ALOX5 (IntAct/BioGRID) [PMID 28514442, 33961781]; ANAPC11 (IntAct/BioGRID) [PMID 22493164]; ANKRD39 (BioGRID) [PMID 33961781]; ARHGAP25 (BioGRID) [PMID 26186194, 33961781]; ARHGAP35 (BioGRID) [PMID 31332286]; ARRDC4 (BioGRID) [PMID 28594402]; ASXL2 (BioGRID) [PMID 33995658]; AXIN1 (BioGRID) [PMID 28754688]; BPNT1 (BioGRID) [PMID 33961781]; C19orf25 (BioGRID) [PMID 33961781]; C9orf163 (BioGRID) [PMID 33961781]; CCNJL (IntAct/BioGRID) [PMID 26186194, 28514442, 33961781]; CDIN1 (BioGRID) [PMID 33961781]; CDK20 (BioGRID) [PMID 33961781]; CRYL1 (IntAct/BioGRID) [PMID 28514442, 33961781]; CUL3 (BioGRID) [PMID 35563538]; DHFR (BioGRID) [PMID 33961781]; DNAJB3 (BioGRID) [PMID 33961781]; DOCK5 (IntAct/BioGRID) [PMID 28514442, 33961781]; DUSP16 (BioGRID) [PMID 33961781]; DUSP6 (BioGRID) [PMID 33146694]; EEF1A1 (BioGRID) [PMID 33146694]; EEF1AKMT3 (BioGRID) [PMID 33961781]; ELAVL1 (BioGRID) [PMID 19322201].
TRIM65 interacts with ENO1 (BioGRID) [PMID 33146694]; GATD1 (IntAct/BioGRID) [PMID 28514442, 33961781]; GUSBP5 (BioGRID) [PMID 33961781]; HNRNPH1 (BioGRID) [PMID 26760575]; IDH1 (BioGRID) [PMID 33146694]; IFIH1 (BioGRID) [PMID 28031478, 33373584]; INF2 (BioGRID) [PMID 33961781]; INSC (BioGRID) [PMID 33961781]; ISCA1 (BioGRID) [PMID 33961781]; KAT6A (BioGRID) [PMID 33995658]; KIF14 (BioGRID) [PMID 31586073]; LYPD4 (BioGRID) [PMID 33961781]; MARCHF7 (IntAct/BioGRID) [PMID 22493164]; MDP1 (BioGRID) [PMID 28675297]; MKRN3 (IntAct/BioGRID) [PMID 22493164]; NBR1 (BioGRID) [PMID 33545068]; NLRC4 (BioGRID) [PMID 34512673]; NLRP1 (BioGRID) [PMID 34512673]; NLRP3 (BioGRID) [PMID 34512673]; NOMO3 (BioGRID) [PMID 33961781]; NPAS1 (BioGRID) [PMID 33961781]; NPRL2 (BioGRID) [PMID 33961781]; NSUN5P1 (BioGRID) [PMID 33961781]; NUP210P1 (BioGRID) [PMID 33961781]; OC90 (BioGRID) [PMID 33961781].
TRIM65 interacts with P4HA2 (IntAct/BioGRID) [PMID 28514442]; PKD1L2 (BioGRID) [PMID 33961781]; PLEKHA4 (BioGRID) [PMID 31091453]; PLEKHG7 (BioGRID) [PMID 33961781]; POGLUT2 (BioGRID) [PMID 33961781]; PPP4R1L (BioGRID) [PMID 33961781]; RBCK1 (IntAct/BioGRID) [PMID 22493164]; RHOA (IntAct) [PMID 27829229]; RIGI (BioGRID) [PMID 33373584]; SHARPIN (BioGRID) [PMID 33961781]; SNX21 (IntAct/BioGRID) [PMID 28514442, 33961781]; SRPK1 (IntAct/BioGRID) [PMID 23602568]; TES (BioGRID) [PMID 28378594]; TMOD3 (BioGRID) [PMID 33146694]; TNRC6A (BioGRID) [PMID 24778252]; TNRC6B (BioGRID) [PMID 24778252]; TP53 (BioGRID) [PMID 27012201, 27249653, 30454706]; TRIM67 (BioGRID) [PMID 36215168]; UBE2D2 (BioGRID) [PMID 29643511]; UBE2N (BioGRID) [PMID 33373584]; UBE2U (IntAct/BioGRID) [PMID 19690564]; UBE2Z (IntAct/BioGRID) [PMID 19549727]; UBE3A (IntAct/BioGRID) [PMID 21900206]; VCAM1 (BioGRID) [PMID 31310649]; WDR5B (BioGRID) [PMID 33961781].